Organism: Homo sapiens
Source: DIANA-TarBase v9

Targets supported by HITS-CLIP (51):
ABCB7, ACLY, ARCN1, ARFGEF2, ATP11A, ATP6V0E1, ATP6V1D, B3GNT2, BRWD3, CELF1, COPB2, CREB1, DAG1, DCUN1D4, DNAJB9, FAT4, FNDC3A, FNIP1, FOXC1, HNRNPLL, ITPRIPL2, IVNS1ABP, MAP4K3, MBNL1, MTSS2,
NDFIP1, NUDT9, PAFAH1B1, PITX2, PLD1, PUM1, RAB7A, RC3H2, RPN2, SELENOF, SELENOK, SLC25A3, SNX3, SPEN, STT3A, TIMP3, TIPARP, TMCC1, TMEM248, TMEM47, TNPO1, UBE4B, VDAC3, ZC3H12C, ZNF12,
ZNF639

microRNA: hsa-miR-567
